Organism: Homo sapiens
Source: miEAA, NPInter precursor

microRNAs (5):
- hsa-mir-194-2
- hsa-mir-421
- hsa-mir-148b
- hsa-mir-29c
- hsa-mir-98

microRNA set: PAFAH1B1
